Organism: Mus musculus
Source: Alliance of Genome Resources disease annotations
Evidence codes: IEA electronic annotation

Associated genes (2):
- Slc25a15 (solute carrier family 25 (mitochondrial carrier ornithine transporter), member 15): implicated via orthology, IEA based on CG1628 (Dme), ORT1 (Sce), SLC25A15 (Hsa)
- Slc25a2 (solute carrier family 25 (mitochondrial carrier, ornithine transporter) member 2): implicated via orthology, IEA based on CG1628 (Dme), ORT1 (Sce)

Disease: ornithine translocase deficiency
An amino acid metabolic disorder that has material basis in deficiency of ornithine translocase resulting in the accumulation of ammonia in the blood.
Identifier: DOID:0050720
Synonyms: HHH; HHHS; HHH syndrome; hyperornithinemia-hyperammonemia-homocitrullinemia syndrome; hyperornithinemia-hyperammonemia-homocitrullinuria; hyperornithinemia-hyperammonemia-homocitrullinuria (HHH) syndrome
Parent terms: is a syndrome; is a Hyperammonemia; is a urea cycle disorder
